Set: SMAD1 26771354 ChIP-Seq mESC Mouse Stem
Species: Mus musculus
Database: Enrichr library ChEA 2022
Study: PMID:26771354
Set type: target genes near binding peaks of a transcription factor in ChIP experiments
Resource: https://maayanlab.cloud/chea3/

Genes (994):
Aadacl3 Abcg2 Abcg4 Abhd10 Abl2 Ackr3 Ackr4 Aco1 Acot1 Acot11 Acot4 Acox1 Acp6 Acsm3 Acss1 Actg1 Adam19 Adamts10 Adamts14 Adamts3 Adamts1 Adamts6 Adamts7 Adap1 Adcyap1r1
Adgra2 Adgrb3 Adgre5 Adipor2 Afap1l2 Aff1 Afg3l2 Aftph Agfg1 Ago1 Agpat4 Agtrap Ahdc1 Ahi1 Akna Alg8 Alpk3 Amacr Amhr2 Amotl2 Anapc7 Ank2 Ank3 Ankrd37 Ankrd6
Ano6 Anxa5 Aopep Ap5z1 Hap1 Apobec1 Aqp7 Araf Arg1 Arhgap12 Arhgap18 Arhgap39 Arhgef18 Arhgef25 Arhgef28 Arid5b Arl15 Arl6ip5 Arsa Arsk Artn Arvcf Asap3 Ascl2 Asgr1
Asxl1 Ate1 Atf4 Atf7ip Atg10 Atg4c Atp9a Atxn7l1 Atxn7l3b Avpi1 Axl Azin1 B3galt4 B3galt5 B3gnt4 B3gnt5 Bach1 Bambi Bbx Bcat1 Bche Bcl3 Bcl6b Bend3 Best3
Bhlhe40 Birc2 Birc7 Blmh Blnk Bmp4 Bmp8a Bmpr1b Brd1 Brf1 Brwd1 Bsdc1 Btbd10 Btf3l4 C1qtnf5 C2 Cabcoco1 Cacna1a Cacybp Calcoco2 Calr Camta2 Capn3 Caps2 Carnmt1
Casp3 Casp9 Casq2 Cast Catsperd Cbx1 Cbx5 Ccdc141 Ccdc171 Ccdc177 Ccdc28a Ccdc6 Ccdc60 Ccdc85a Ccl25 Ccm2 Ccn1 Ccn2 Ccnf Ccno Ccnt1 Cd37 Cd47 Cdca5 Cdk18
Cdk2 Cdk3 Cdkn1a Cdkn2c Cep112 Cep55 Cep68 Cers5 Cfap44 Cga Chd7 Chd9 Chgb Chn1 Chst5 Ciart Cidea Ckb Cklf Clcn3 Cldn4 Cldnd1 Clec12a Clec2d Clip1
Clk1 Clmp Clrn1 Clybl Cmtm3 Cnn3 Cntn2 Col9a3 Cox14 Cox20 Cox6c Cped1 Cpsf4l Cpt1a Crabp2 Cradd Crct1 Creb1 Creld1 Crem Cripto Crot Csmd1 Csmd3 Csrnp1
Csrp2 Cul4a Cul5 Cyth3 Dach1 Dalrd3 Dapp1 Dcaf4 Ddc Ddx6 Decr2 Defb1 Dennd6a Dennd6b Det1 Dgkb Dhdh Dhx32 Dido1 Dis3 Dixdc1 Dlg5 Dlgap3 Dlst Dmtf1
Dmtn Dna2 Dnajb14 Dnajc1 Dnajc6 Dnm2 Dpep3 Dpp6 Dppa3 Dpy19l4 Drc8 Dstyk Dtna Dusp21 Dusp6 Dut Dym Dzip1 Ect2 Eda2r Ednrb Eef1e1 Eef2k Efcab12 Efcab6
Efhb Egr1 Eif4e1b Eif4ebp1 Eif5a Elavl2 Elmod2 Emb Enah Enpp3 Epas1 Epha1 Ephx2 Epop Eps8 Ercc4 Eri3 Esam Esrra Esrrb Esyt1 Etfa Ets2 Etv5 Eva1a
Exo1 Extl1 F2r Fabp3 Fam169a Fam184a Fam222b Fam234a Fam43b Fanci Fbln2 Fbxl19 Fbxo11 Fbxo27 Fbxo47 Fbxo7 Fbxw10 Fcgr2b Fgd4 Fgf5 Fignl1 Fkbp6 Fn1 Fos Foxn3
Foxo3 Foxp1 Frrs1 Fscn2 Fubp3 Fundc1 Fuz G2e3 G6pc2 Gabarapl2 Gadd45a Galr2 Gde1 Gdf3 Gdf5 Gdf7 Gemin7 Ggta1 Ghsr Gipc2 Gja1 Gja10 Gjc1 Gli1 Gli3
Glis3 Glrx Gmeb1 Gnb1l Gng10 Gngt2 Gnpnat1 Golga7 Got1 Gpc6 Gpd2 Gpr139 Gpr157 Gpr4 Gprc5a Gprc5b Gpx4 Grid2ip Grm4 Grn Gsap Gse1 Gsta4 Gstp1 Gtf2i
Gtsf1l H4c4 Habp4 Has3 Hck Hdac2 Hecw1 Helb Herc4 Hes3 Hint1 Hira Hk2 Hmces Hmg20b Hmgxb4 Hmox1 Hook2 Hps6 Hsd17b11 Hsh2d Hspg2 Hvcn1 Id1 Idua
Ier2 Ifitm1 Ifitm3 Ifitm5 Igdcc4 Igf2bp2 Igfbp2 Igfbp4 Ikzf1 Il15 Il17ra Il17rd Il6st Impact Inava Ino80d Inpp5d Inpp5f Insyn2b Ipmk Iqgap3 Irf2bpl Itga9 Itgb1 Itgb5
Itgb8 Itpk1 Itpka Jade1 Jarid2 Jmjd1c Jtb Jund Jup Kalrn Kansl1 Kat2b Kcmf1 Kctd17 Kctd4 Kif13a Kif13b Kif23 Kifc3 Kit Kiz Klf13 Klf3 Klhl2 Klhl33
Klhl5 Klhl7 Klhl9 Kpna4 Kras Krtap5-5 L1td1 L3mbtl2 Lama1 Lama5 Lap3 Lats2 Lax1 Ldb1 Ldhd Ldlrad4 Leng1 Leo1 Letmd1 Lgr4 Lims1 Lin54 Liph Lix1 Llgl1
Lman1 Lmo2 Lnpep Lpar6 Lpl Lpp Lrch3 Lrch4 Lrrn4 Lrig2 Lrp4 Lrpap1 Lrrc15 Lrrc34 Lrrc49 Lrriq4 Lrrn2 Lrrtm3 Lst1 Lurap1l Lynx1 Lypla1 Lysmd3 Macf1 Mageb16 Magi3
Mansc1 Map2k7 Map3k3 Map4 Map4k1 Map6 Mapk12 Mapk3 Mapk4 Mapkap1 Mavs Mc5r Mcm9 Mcts2 Mdk Mertk Mest Mettl17 Mettl23 Mettl24 Mfap2 Mib2 Mid1 Mier3 Mlana
Mllt6 Mlxipl Mme Mob3b Mob4 Mos Mphosph6 Mpi Mplkip Mpp7 Mpzl3 Mras Mreg Ms4a10 Msc Mt4 Mtdh Mtf2 Mtif3 Mtmr12 Mtmr14 Mtus1 Mxd3 Myadm Mycl
Mycn Mylip Mymx Myof N4bp1 Nampt Nanog Nap1l5 Nbeal1 Ncapd2 Ncaph Ncoa7 Ndfip2 Ndnf Ndst1 Ndufa12 Ndufab1 Ndufb4 Ndufb6 Necab1 Nf2 Nfat5 Nfatc4 Nfkb1 Ngfr
Nhsl1 Nid2 Nif3l1 Ninj2 Nipsnap3a Nkain4 Nkx2-1 Nkx6-2 Nln Nnat Nop2 Notch4 Npepps Nppb Cnp Nptx2 Nqo2 Nr2f2 Nr5a2 Nrp2 Nsmce4a Numbl Nup62cl Nwd1 Nynrin
Opn3 Id3 Orai1 Osbpl1a Oscp1 Oxsr1 P2rx7 Pank2 Pank4 Parp1 Parp14 Parp16 Pax6 Pbk Pcbp3 Pcgf1 Pcnp Pcyt2 Pde4d Pde6h Pde8a Pdgfa Pdlim1 Pdlim5 Peg10
Peg3 Pepf Pex11b Pfkfb4 Pfn1 Ggt1 Pgpep1 Phc1 Phf20 Phldb3 Pif1 Pigb Pigu Pik3c2b Pik3cb Pip4p2 Pipox Pak1 Pknox1 Pkp4 Pla2g12a Pla2g1b Plagl1 Plat Plcd1
Plec Plekha4 Plekha5 Plekhf1 Plekhf2 Plekhg3 Plekhg5 Plin3 Plod1 Plpp3 Pltp Plxdc1 Pmaip1 Pml Pnpla1 Poglut3 Pole2 Pon3 Popdc3 Pou5f1 Ppfibp2 Ppia Ppil2 Ppm1b Ppp1r14a
Ppp1r15b Ppp1r8 Ppp2r5c Ppp3cc Prcd Prdm1 Prickle1 Prickle2 Prkag1 Pkd2 Prpf18 Prr13 Prr5l Psd3 Psen1 Psmb5 Psmg3 Psmg4 Pstpip1 Ptk2b Ptp4a2 Pxk Qprt R3hdm2 R3hdml
Rab14 Rab5a Rabgap1l Racgap1 Radil Ralgds Ralgps2 Rap2b Rara Rarg Rasgef1a Rbfa Rbfox2 Rbm25 Rbms2 Rbmxl2 Rbpj Rcan1 Rcn1 Rcbtb1 Rcvrn Rel Rerg Resf1 Rfx4 Rgcc
Rgs12 Rgs20 Rhof Rhou Rhpn2 Rin2 Rin3 Riok2 Ripk3 Rmnd5b Rnase12 Rnaseh2b Rnd1 Rnd2 Rnf13 Rnf135 Zfp36 Rnf144b Rnf32 Snurf Rnf8 Robo4 Ropn1l Rpl23 Rpl39l
Rpp25 Rpp25l Rprd2 Rps6 Rps6ka1 Rragd Rras2 Rrm2b Rrn3 Rsph4a Rtn3 Rtp4 Rubcn Runx3 Rusc2 Cabp1 S1pr1 S1pr2 Samtor Satb1 Sbk1 Sbno1 Scaf4 Schip1 Scrn2
Sdr9c7 Sec24c Sec63 Selenov Sema4b Sema6c Serinc3 Serpine1 Serping1 Sertm1 Set Sez6 Sfr1 Sfrp4 Sgk1 Sh3gl2 Sh3tc1 Shc1 Shc4 Shld2 Sipa1l1 Sipa1l2 Ska1 Slc12a4 Slc12a6
Slc15a1 Slc17a7 Slc17a9 Slc1a3 Slc20a2 Slc25a15 Slc25a21 Slc25a40 Slc27a3 Slc2a3 Slc31a2 Slc32a1 Slc34a1 Sat2 Slc39a10 Slc39a14 Slc3a2 Slc44a3 Slc46a3 Slc4a5 Slc5a1 Slc68a1 Slc6a15 Slc6a5 Slc6a7
Slc7a14 Slc7a3 Slco4a1 Slx1b Smim26 Sms Smyd1 Snrpb Snta1 Sntb2 Sntg1 Snw1 Sowahb Sox10 Sox12 Sox13 Sox15 Sox21 Sparcl1 Spata2 Spem2 Spen Spire2 Spryd4 Sptbn1
Sptbn4 Sra1 Srebf2 Srpk3 Srrm2 Ssc4d St6gal1 Stag1 Stard3 Stmn2 Ston2 Stox2 Stx3 Stxbp4 Styx Sulf1 Sumo3 Sun1 Svil Swap70 Syk Sync Syne2 Synj2 Syt17
Taf10 Tal1 Tanc1 Tatdn2 Tbc1d24 Tbl1xr1 Tbrg1 Tcf25 Tcfl5 Tcim Tdp2 Tead1 Tenm4 Tet1 Tet2 Tex22 Tex264 Tfap2a Tfeb Tfpi Tgif1 Tgif2 Thap2 Them4 Ticrr
Tigd2 Timp4 Tiprl Tle1 Tln2 Tmcc1 Tmed9 Tmeff1 Tmem132b Tmem147 Tmem154 Tmem220 Tmem231 Tmem278 Tmem40 Tmem41a Tmem45a Tmem60 Tmem63c Tmem79 Tmsb10 Tnip1 Tns3 Togaram1 Tomm7
Top2a Top3b Tor3a Tpx2 Traf3ip2 Trh Trim24 Trim26 Trim3 Trim36 Trim56 Trim6 Trim7 Trim71 Trim8 Triml2 Trip4 Trpm1 Trpm2 Trpm3 Tsc22d1 Tsc22d4 Tspan14 Tssk6 Tst
Tstd1 Ttk Ttc17 Ttc28 Tti2 Ttll9 Ttyh3 Tuba1b Tulp1 Tulp2 U2surp Uba2 Uba3 Ube2j2 Ube2t Ubr7 Ufsp2 Upp1 Upp2 Urgcp Uri1 Usp10 Usp12 Usp13 Usp18
Utf1 Utrn Vangl1 Vcan Vdac1 Vgll3 Vim Vps4a Vrtn Wasf3 Wdpcp Wfs1 Wipf1 Xpnpep1 Xrcc5 Xrn2 Yap1 Yars2 Ybx2 Ybx3 Yeats2 Yipf5 Ywhag Ywhaq Zbtb18
Zbtb38 Zbtb44 Zbtb7c Zc3h12b Zcchc14 Zcchc3 Zdhhc16 Zfp36l1 Zfp37 Zfp42 Zic5 Zmym2 Zmym4 Zmynd8 Znrf3 Zp3 Zscan10
